Organism: Homo sapiens
Source: Rat Genome Database Pathway Ontology annotations
Evidence codes: EXP inferred from experiment

Genes annotated directly: EXP from SMPDB (11):
- ABCB1 (ATP binding cassette subfamily B member 1)
- ABCC1 (ATP binding cassette subfamily C member 1 (ABCC1 blood group))
- ABCC10 (ATP binding cassette subfamily C member 10)
- ABCC2 (ATP binding cassette subfamily C member 2)
- ABCC3 (ATP binding cassette subfamily C member 3)
- CDKN1A (cyclin dependent kinase inhibitor 1A)
- CYP3A4 (cytochrome P450 family 3 subfamily A member 4)
- RALBP1 (ralA binding protein 1)
- TP53 (tumor protein p53)
- TUBA1B (tubulin alpha 1b)
- TUBB1 (tubulin beta 1 class VI)

Pathway: vinblastine pharmacodynamics pathway
The pathway of vinblastine-target interaction and of the biochemical or physiological responses to drug. The drug interacts with tubulin and disrupts microtubules function, particularly those at the mitotic spindle. Genetic variations can cause differences in the response of the organism to the drug.
Identifier: PW:0001678
Parent terms: is a vinblastine drug pathway
